Organism: Xenopus tropicalis
Source: Gene Ontology annotations
Aspect: biological process
Evidence codes: ISS sequence or structural similarity

Genes annotated directly (1):
- tcf21 (transcription factor 21): acts upstream of or within, ISS

GO term: branching involved in ureteric bud morphogenesis
The process in which the branching structure of the ureteric bud is generated and organized. The ureteric bud is an epithelial tube that grows out from the metanephric duct. The bud elongates and branches to give rise to the ureter and kidney collecting tubules.
Identifier: GO:0001658
Synonyms: ureteric bud branching
Parent terms: is a branching morphogenesis of an epithelial tube; part of ureteric bud morphogenesis
